Organism: Mus musculus
Source: MSigDB 2026.2.Mm, Mammalian Phenotype Ontology

Members (5):
Gpc3, Tgfb2, Cep290, Arid2, Nr1d2

Set: MP_INLET_VENTRICULAR_SEPTAL_DEFECT
abnormal communications between the two lower chambers of the heart, located posterior to the septal leaflet of the tricuspid valve and which are not associated with defects of the atrioventricular valves
Exact source: MP:0010419
